Organism: Homo sapiens
Source: Harmonizome dataset Pathway Commons Protein-Protein Interactions
Set type: interacting protein
Association: protein-protein associations from low-throughput or high-throughput protein-protein interaction data
Measurement: association by data aggregation

Genes (85):
- SACK1D (scaffolding CK1 anchoring protein D)
- RXRA (retinoid X receptor alpha)
- RARA (retinoic acid receptor alpha)
- PCNA (proliferating cell nuclear antigen)
- MASP1 (MBL associated serine protease 1)
- MAPK1 (mitogen-activated protein kinase 1)
- BAG6 (BAG cochaperone 6)
- ASCC2 (activating signal cointegrator 1 complex subunit 2)
- H4C6 (H4 clustered histone 6)
- GAPDH (glyceraldehyde-3-phosphate dehydrogenase)
- PPARA (peroxisome proliferator activated receptor alpha)
- ZHX1 (zinc fingers and homeoboxes 1)
- VIM (vimentin)
- SYNE4 (spectrin repeat containing nuclear envelope family member 4)
- IGHM (immunoglobulin heavy constant mu)
- EEF1A1 (eukaryotic translation elongation factor 1 alpha 1)
- DNAJC13 (DnaJ heat shock protein family (Hsp40) member C13)
- LMO4 (LIM domain only 4)
- CDK2 (cyclin dependent kinase 2)
- ERG28 (ergosterol biosynthesis 28 homolog)
- ZNF135 (zinc finger protein 135)
- TP53 (tumor protein p53)
- UBE2D1 (ubiquitin conjugating enzyme E2 D1)
- CDC25C (cell division cycle 25C)
- DNMT1 (DNA methyltransferase 1)
- QARS
- CHD3 (chromodomain helicase DNA binding protein 3)
- CDKN1A (cyclin dependent kinase inhibitor 1A)
- H2BC21 (H2B clustered histone 21)
- FAS (Fas cell surface death receptor)
- ERCC5 (ERCC excision repair 5, endonuclease)
- NRBP1 (nuclear receptor binding protein 1)
- CDK1 (cyclin dependent kinase 1)
- JMJD1C (jumonji domain containing 1C)
- GADD45G (growth arrest and DNA damage inducible gamma)
- EGR1 (early growth response 1)
- PTPRK (protein tyrosine phosphatase receptor type K)
- GNB2 (G protein subunit beta 2)
- FTL (ferritin light chain)
- CENPB (centromere protein B)
- EEF1G (eukaryotic translation elongation factor 1 gamma)
- UBR1 (ubiquitin protein ligase E3 component n-recognin 1)
- IGSF21 (immunoglobin superfamily member 21)
- TIAL1 (TIA1 cytotoxic granule associated RNA binding protein like 1)
- H3-4 (H3.4 histone, cluster member)
- FBN3 (fibrillin 3)
- TLE1 (TLE family member 1, transcriptional corepressor)
- MICAL1 (microtubule associated monooxygenase, calponin and LIM domain containing 1)
- MAPK14 (mitogen-activated protein kinase 14)
- AICDA (activation induced cytidine deaminase)
- PFKFB4 (6-phosphofructo-2-kinase/fructose-2,6-biphosphatase 4)
- H2AC13 (H2A clustered histone 13)
- RPS7 (ribosomal protein S7)
- HNRNPA0 (heterogeneous nuclear ribonucleoprotein A0)
- GBP2 (guanylate binding protein 2)
- PSMC3 (proteasome 26S subunit, ATPase 3)
- SPTBN4 (spectrin beta, non-erythrocytic 4)
- TAF1 (TATA-box binding protein associated factor 1)
- MAP3K4 (mitogen-activated protein kinase kinase kinase 4)
- PTN (pleiotrophin)
- NUCB2 (nucleobindin 2)
- RBPJ (recombination signal binding protein for immunoglobulin kappa J region)
- MDM2 (MDM2 proto-oncogene)
- MAX (MYC associated transcriptional regulator X)
- ESR1 (estrogen receptor 1)
- H1-1 (H1.1 linker histone, cluster member)
- GADD45GIP1 (GADD45G interacting protein 1)
- CCNB1 (cyclin B1)
- RPS2 (ribosomal protein S2)
- MIDN (midnolin)
- DCTN2 (dynactin subunit 2)
- RAI1 (retinoic acid induced 1)
- KHSRP (KH-type splicing regulatory protein)
- UBC (ubiquitin C)
- MAP2K6 (mitogen-activated protein kinase kinase 6)
- CRELD2 (CRELD disulfide isomerase 2)
- CLEC3B (C-type lectin domain family 3 member B)
- ADAP1 (ArfGAP with dual PH domains 1)
- MPP1 (MAGUK p55 scaffold protein 1)
- CDAN1 (codanin 1)
- TDG (thymine DNA glycosylase)
- GADD45B (growth arrest and DNA damage inducible beta)
- CDK11A (cyclin dependent kinase 11A)
- NPM1 (nucleophosmin 1)
- SH3GLB1 (SH3 domain containing GRB2 like, endophilin B1)

Set: GADD45A
growth arrest and DNA-damage-inducible, alpha. This gene is a member of a group of genes whose transcript levels are increased following stressful growth arrest conditions and treatment with DNA-damaging agents. The protein encoded by this gene responds to environmental stresses by mediating activation of the p38/JNK pathway via MTK1/MEKK4 kinase. The DNA damage-induced transcription of this gene is mediated by both p53-dependent and -independent mechanisms. Alternatively spliced transcript variants encoding distinct isoforms have been found for this gene.[provided by RefSeq, Dec 2010] (NCBI Entrez Gene Database, 1647)
Link: http://www.ncbi.nlm.nih.gov/gene/1647
